POLR2C (Homo sapiens): relations recorded in curated interaction databases

POLR2C interacts with ABCE1 (BioGRID) [PMID 34079125]; AMOTL1 (HPRD) [PMID 16055720]; ARID1A (HPRD) [PMID 16055720]; ASB6 (BioGRID) [PMID 33961781]; ASNS (BioGRID) [PMID 34079125]; ATF1 (BioGRID) [PMID 35271311]; ATF4 (IntAct/BioGRID/HPRD) [PMID 12860379]; ATF7IP (HPRD) [PMID 10777215]; ATG16L1 (BioGRID) [PMID 30196744]; BAG2 (BioGRID) [PMID 34079125]; BAZ1B (BioGRID) [PMID 31045206]; BIRC6 (BioGRID) [PMID 34079125]; BRCA1 (BioGRID/HPRD) [PMID 10725406, 22990118]; BRD1 (BioGRID) [PMID 31753913]; BRD4 (BioGRID) [PMID 32416067]; BTRC (BioGRID) [PMID 36199071]; C11orf58 (IntAct/BioGRID) [PMID 21900206]; CAD (BioGRID/HPRD) [PMID 16055720, 34079125]; CAMK2D (BioGRID) [PMID 34079125]; CCDC138 (BioGRID) [PMID 34079125]; CCHCR1 (BioGRID/HPRD) [PMID 16141233]; CCNC (BioGRID) [PMID 24981860]; CCNF (BioGRID) [PMID 33729478]; CCNH (IntAct) [PMID 33707221]; CCP110 (BioGRID) [PMID 34079125].
POLR2C interacts with CCT2 (BioGRID) [PMID 34079125]; CCT3 (BioGRID) [PMID 34079125]; CCT4 (BioGRID) [PMID 34079125]; CCT5 (BioGRID) [PMID 34079125]; CCT6A (BioGRID) [PMID 34079125]; CCT7 (BioGRID) [PMID 34079125]; CCT8 (BioGRID) [PMID 34079125]; CDC42 (BioGRID) [PMID 31871319]; CDC73 (BioGRID) [PMID 34079125]; CDK13 (BioGRID) [PMID 34079125]; CDK19 (BioGRID) [PMID 24981860]; CDK5RAP2 (BioGRID) [PMID 34079125]; CDK7 (IntAct) [PMID 33707221]; CDK8 (IntAct/BioGRID) [PMID 24981860, 26496610]; CDK9 (BioGRID) [PMID 34079125]; CEP131 (BioGRID) [PMID 34079125]; CEP97 (BioGRID) [PMID 34079125]; CFDP1 (HPRD) [PMID 16055720]; CFTR (IntAct) [PMID 36012204]; CHMP4C (BioGRID) [PMID 31586073]; CHTF18 (HPRD) [PMID 16055720]; CLEC16A (BioGRID) [PMID 36538041]; CLP1 (BioGRID) [PMID 34079125]; CLTC (BioGRID) [PMID 34079125]; CNOT10 (BioGRID) [PMID 34079125].
POLR2C interacts with CNTRL (IntAct/BioGRID) [PMID 26638075]; COPA (BioGRID) [PMID 34079125]; COPS5 (IntAct/BioGRID) [PMID 21145461]; CPSF1 (HPRD) [PMID 16055720]; CPSF6 (BioGRID/HPRD) [PMID 16055720, 35271311]; CRCP (BioGRID) [PMID 24981860]; CTDP1 (IntAct/DIP/BioGRID) [PMID 18562274, 34079125, 35271311, 35831314]; CTR9 (IntAct/BioGRID) [PMID 18469135, 26496610]; CUL3 (IntAct/BioGRID) [PMID 21145461, 35563538]; CUL5 (IntAct/BioGRID) [PMID 21145461]; DCAF7 (BioGRID) [PMID 34079125]; DDX20 (BioGRID) [PMID 34079125]; DDX39A (BioGRID) [PMID 32393512]; DDX3X (HPRD) [PMID 16055720]; DHX15 (IntAct/DIP/BioGRID) [PMID 18562274]; DHX30 (HPRD) [PMID 16055720]; DIAPH1 (HPRD) [PMID 16055720]; DIDO1 (BioGRID) [PMID 34079125]; DLD (IntAct/BioGRID) [PMID 29128334]; DLG5 (BioGRID) [PMID 34079125]; DNAAF10 (BioGRID) [PMID 24981860, 28561026]; DNAAF5 (BioGRID) [PMID 34079125]; DNAJA2 (BioGRID) [PMID 34079125]; DNM2 (BioGRID) [PMID 34079125]; DNMT3A (BioGRID) [PMID 21406692].
POLR2C interacts with DNMT3B (BioGRID) [PMID 21406692]; DPF2 (BioGRID) [PMID 28533407]; DRG1 (BioGRID) [PMID 34079125]; EEF1A1 (IntAct/BioGRID/HPRD) [PMID 16169070]; EFTUD2 (BioGRID) [PMID 28515276, 34079125]; EGLN1 (BioGRID) [PMID 34079125]; EGLN3 (BioGRID) [PMID 26972000]; EHBP1L1 (BioGRID) [PMID 22863883]; EIF2S3 (BioGRID) [PMID 34079125]; EIF3D (BioGRID) [PMID 34079125]; EIF3E (BioGRID) [PMID 18562274]; ELOA (BioGRID) [PMID 16957778]; ELOF1 (BioGRID) [PMID 34108663]; ELP6 (BioGRID) [PMID 34079125]; EPAS1 (IntAct/BioGRID) [PMID 24981860]; EPRS1 (HPRD) [PMID 16055720]; ERCC2 (IntAct/DIP) [PMID 27193682, 33707221]; ERCC3 (IntAct/DIP/BioGRID) [PMID 18562274, 27193682, 33707221]; ERCC6 (BioGRID) [PMID 32355176]; ERG28 (IntAct/BioGRID/HPRD) [PMID 16169070]; ESR1 (IntAct/BioGRID) [PMID 16957778, 31527615]; ESR2 (BioGRID) [PMID 29509190]; FAM168A (BioGRID) [PMID 33961781]; FAM76B (BioGRID) [PMID 34079125]; FANCD2 (BioGRID) [PMID 31180492].
POLR2C interacts with FARSA (BioGRID) [PMID 34079125]; FAS (BioGRID) [PMID 34917906]; FGF3 (BioGRID) [PMID 18562274]; FKBP4 (BioGRID) [PMID 34079125]; FLII (BioGRID) [PMID 34079125]; FN1 (IntAct/BioGRID) [PMID 19738201]; FUS (BioGRID) [PMID 35271311]; GEMIN4 (BioGRID) [PMID 34079125]; GPHN (BioGRID) [PMID 34079125]; GPN1 (BioGRID) [PMID 24981860, 33961781, 34079125, 35271311]; GPN2 (BioGRID) [PMID 33961781, 35271311]; GPN3 (IntAct/BioGRID) [PMID 26186194, 28514442, 33961781, 35271311]; GTF2A1 (IntAct/DIP) [PMID 27193682, 33707221]; GTF2A2 (IntAct/DIP) [PMID 27193682, 33707221]; GTF2B (IntAct/DIP/BioGRID) [PMID 18562274, 27193682, 33707221, 35271311]; GTF2E1 (IntAct/DIP) [PMID 27193682, 33707221]; GTF2E2 (IntAct/DIP/BioGRID) [PMID 27193682, 33707221, 35831314]; GTF2F1 (IntAct/DIP/BioGRID) [PMID 18562274, 27193682, 33707221, 35831314]; GTF2F2 (IntAct/DIP/BioGRID) [PMID 18562274, 27193682, 33707221, 35831314]; GTF2H1 (IntAct/DIP/BioGRID) [PMID 18562274, 33707221]; GTF2H2 (IntAct/DIP) [PMID 27193682, 33707221]; GTF2H3 (IntAct/DIP) [PMID 27193682, 33707221]; GTF2H4 (IntAct/DIP) [PMID 27193682, 33707221]; GTF2H5 (IntAct/DIP) [PMID 27193682, 33707221]; H2AC20 (BioGRID) [PMID 18562274].
POLR2C interacts with H2BC21 (BioGRID) [PMID 35271311]; H4C1 (BioGRID) [PMID 30804502]; H4C11 (BioGRID) [PMID 30804502]; H4C12 (BioGRID) [PMID 30804502]; H4C13 (BioGRID) [PMID 30804502]; H4C14 (BioGRID) [PMID 30804502]; H4C15 (BioGRID) [PMID 30804502]; H4C16 (BioGRID) [PMID 30804502]; H4C2 (BioGRID) [PMID 30804502]; H4C3 (BioGRID) [PMID 30804502]; H4C4 (BioGRID) [PMID 30804502]; H4C5 (BioGRID) [PMID 30804502]; H4C6 (BioGRID) [PMID 30804502]; H4C8 (BioGRID) [PMID 30804502]; H4C9 (BioGRID) [PMID 30804502]; HAUS2 (BioGRID) [PMID 34079125]; HAUS4 (BioGRID) [PMID 34079125]; HAUS5 (BioGRID) [PMID 34079125]; HAUS7 (BioGRID) [PMID 34079125]; HAUS8 (BioGRID) [PMID 34079125]; HELZ (BioGRID) [PMID 34079125]; HNRNPK (HPRD) [PMID 16055720]; HNRNPL (HPRD) [PMID 16055720]; HNRNPR (BioGRID) [PMID 22863883]; HNRNPU (HPRD) [PMID 16055720].
POLR2C interacts with HSCB (IntAct/BioGRID) [PMID 28380382]; HSPA9 (BioGRID) [PMID 34079125]; HTRA2 (IntAct/BioGRID) [PMID 31617661]; IARS1 (BioGRID) [PMID 34079125]; IMMP1L (IntAct/BioGRID) [PMID 31617661]; IMMP2L (IntAct/BioGRID) [PMID 31617661]; INTS1 (IntAct/DIP) [PMID 18562274]; INTS10 (IntAct/DIP/BioGRID) [PMID 18562274]; INTS12 (IntAct/DIP/BioGRID) [PMID 18562274]; INTS2 (IntAct/DIP) [PMID 18562274]; INTS3 (BioGRID) [PMID 20133760, 34079125]; INTS5 (BioGRID) [PMID 20133760]; INTS6 (IntAct/DIP/BioGRID) [PMID 18562274, 20133760, 34004147, 34079125]; ITCH (BioGRID/HPRD) [PMID 16055720]; JUN (IntAct) [PMID 25609649]; KCNK3 (IntAct) [PMID 36012204]; KDR (IntAct/BioGRID) [PMID 35384245]; KIF14 (BioGRID) [PMID 34079125]; KIF1B (BioGRID) [PMID 34079125]; KIF7 (BioGRID) [PMID 34079125]; KLC1 (IntAct/BioGRID) [PMID 26496610]; L3MBTL2 (BioGRID) [PMID 34079125]; LEO1 (IntAct/BioGRID) [PMID 26496610]; LIN28A (IntAct) [PMID 34816099]; LLGL1 (BioGRID) [PMID 34079125].
POLR2C interacts with LMO2 (IntAct/BioGRID) [PMID 28514442, 33961781]; LRIF1 (BioGRID/HPRD) [PMID 16169070]; LRRC49 (BioGRID) [PMID 34079125]; MALAT1 (BioGRID) [PMID 28973437]; MAP4 (BioGRID) [PMID 22863883]; MAP4K2 (BioGRID) [PMID 32640226]; MAPK6 (IntAct/BioGRID) [PMID 26972000]; MDC1 (BioGRID) [PMID 22990118]; MED1 (BioGRID) [PMID 24981860]; MED10 (IntAct/BioGRID) [PMID 15175163, 24981860, 33707221, 35271311]; MED11 (IntAct/BioGRID) [PMID 24981860, 33707221, 35271311]; MED12 (BioGRID) [PMID 24981860]; MED13 (BioGRID) [PMID 24981860]; MED13L (BioGRID) [PMID 24981860]; MED14 (IntAct/BioGRID) [PMID 24981860, 33707221, 35271311]; MED15 (IntAct) [PMID 33707221]; MED16 (IntAct) [PMID 33707221]; MED17 (IntAct/DIP/BioGRID) [PMID 18562274, 24981860, 33707221]; MED18 (IntAct/BioGRID) [PMID 24981860, 33707221, 35271311]; MED19 (IntAct/BioGRID) [PMID 15175163, 21729782, 24981860, 33707221, 35271311]; MED20 (IntAct/BioGRID) [PMID 24981860, 33707221]; MED21 (IntAct/BioGRID) [PMID 24981860, 33707221, 35271311]; MED22 (IntAct/BioGRID) [PMID 24981860, 33707221, 35271311]; MED23 (IntAct) [PMID 33707221]; MED24 (IntAct) [PMID 33707221].
POLR2C interacts with MED25 (IntAct) [PMID 33707221]; MED26 (IntAct/BioGRID) [PMID 15175163, 21729782, 24981860, 34079125]; MED27 (IntAct/DIP/BioGRID) [PMID 18562274, 24981860, 33707221, 35271311]; MED28 (IntAct/BioGRID) [PMID 15175163, 24981860, 33707221, 35271311]; MED29 (IntAct/BioGRID) [PMID 15175163, 33707221, 35271311]; MED30 (IntAct/BioGRID) [PMID 24981860, 33707221]; MED31 (IntAct/BioGRID) [PMID 24981860, 33707221, 35271311]; MED4 (IntAct/BioGRID) [PMID 24981860, 33707221, 35271311]; MED6 (IntAct/BioGRID) [PMID 24981860, 33707221, 35271311]; MED7 (IntAct/BioGRID) [PMID 24981860, 33707221]; MED8 (IntAct/BioGRID) [PMID 24981860, 33707221, 35271311]; MED9 (IntAct/BioGRID) [PMID 15175163, 24981860, 33707221, 35271311]; MIB1 (BioGRID) [PMID 34079125]; MNAT1 (IntAct) [PMID 33707221]; MTA2 (BioGRID) [PMID 22863883]; MYC (BioGRID) [PMID 29467282]; MYOG (IntAct/BioGRID/HPRD) [PMID 12207009, 12860379]; MYZAP (BioGRID/HPRD) [PMID 16055720, 24981860, 26186194, 28514442, 33961781, 34079125 and 1 more]; NAA10 (BioGRID) [PMID 34079125]; NCAPD3 (IntAct) [PMID 29028794]; NECAB2 (IntAct/BioGRID) [PMID 21516116]; NEDD4 (BioGRID/HPRD) [PMID 16055720]; NEK4 (IntAct/BioGRID) [PMID 32707033]; NELFA (IntAct/DIP/BioGRID) [PMID 18562274, 26496610]; NELFB (IntAct/DIP/BioGRID) [PMID 18562274].
POLR2C interacts with NELFCD (IntAct/DIP/BioGRID) [PMID 18562274]; NELFE (IntAct/DIP/BioGRID) [PMID 18562274]; NEURL4 (IntAct) [PMID 29426014]; NFKBIA (IntAct/BioGRID) [PMID 21988832]; NMRAL1 (BioGRID) [PMID 31796584]; NUDCD1 (IntAct) [PMID 29021621]; NUDT19 (BioGRID) [PMID 34079125]; NUDT21 (IntAct/BioGRID/HPRD) [PMID 16055720, 21900206]; NUP62 (BioGRID) [PMID 34079125]; OFD1 (BioGRID) [PMID 34079125]; OPTN (BioGRID) [PMID 33545068]; OTUD5 (BioGRID) [PMID 30508113]; PCF11 (BioGRID) [PMID 34079125]; PCIF1 (BioGRID) [PMID 34079125]; PCNA (DIP) [PMID 18562274]; PCNT (BioGRID) [PMID 34079125]; PDRG1 (BioGRID) [PMID 24981860]; PFDN2 (BioGRID) [PMID 24981860]; PFKL (BioGRID) [PMID 34079125]; PFKM (BioGRID) [PMID 34079125]; PGAM5 (BioGRID) [PMID 34079125]; PHF3 (BioGRID) [PMID 34079125]; PHF8 (BioGRID) [PMID 20421419]; PHRF1 (BioGRID) [PMID 32460013]; PIH1D1 (IntAct/BioGRID) [PMID 24656813, 24981860, 26186194, 28514442, 28515276, 33961781].
POLR2C interacts with PLEKHA4 (BioGRID) [PMID 31091453]; POLR1A (BioGRID) [PMID 24981860]; POLR1B (BioGRID) [PMID 24981860]; POLR1C (BioGRID) [PMID 24981860, 26344197]; POLR1D (BioGRID) [PMID 22939629, 24981860, 26344197]; POLR1E (BioGRID) [PMID 24981860]; POLR1G (BioGRID) [PMID 24981860]; POLR1H (BioGRID) [PMID 24981860]; POLR2A (BIND/IntAct/DIP/BioGRID/HPRD) [PMID 9201987, 10725406, 16055720, 18562274, 19240132, 22939629 and 7 more]; POLR2B (BIND/IntAct/DIP/BioGRID/HPRD) [PMID 9201987, 10725406, 15282305, 16055720, 18562274, 22939629 and 7 more]; POLR2D (BIND/IntAct/DIP/BioGRID/HPRD) [PMID 10567706, 10725406, 18562274, 22939629, 24981860, 26344197 and 4 more]; POLR2E (BIND/IntAct/DIP/BioGRID/HPRD) [PMID 9201987, 10567706, 10725406, 16055720, 18562274, 22939629 and 6 more]; POLR2F (BIND/IntAct/DIP/BioGRID/HPRD) [PMID 9201987, 10725406, 24981860, 26344197, 26496610, 27193682 and 3 more]; POLR2G (BIND/IntAct/DIP/BioGRID/HPRD) [PMID 9201987, 10725406, 18562274, 24981860, 26344197, 26496610 and 6 more]; POLR2H (BIND/IntAct/DIP/BioGRID/HPRD) [PMID 9201987, 10725406, 18562274, 24981860, 26344197, 27193682 and 3 more]; POLR2I (IntAct/DIP/BioGRID/HPRD) [PMID 10725406, 18562274, 22939629, 24981860, 26344197, 27193682 and 2 more]; POLR2J (BIND/IntAct/DIP/BioGRID/HPRD) [PMID 9201987, 9607318, 10725406, 12207009, 18562274, 24981860 and 5 more]; POLR2J2 (BioGRID) [PMID 34079125]; POLR2J3 (BioGRID) [PMID 34079125]; POLR2K (BIND/IntAct/DIP/BioGRID/HPRD) [PMID 9201987, 10725406, 24981860, 26344197, 27193682, 33707221 and 2 more]; POLR2L (BIND/IntAct/DIP/BioGRID/HPRD) [PMID 9201987, 10567706, 10725406, 24981860, 26344197, 27193682 and 3 more]; POLR2M (IntAct/BioGRID/HPRD) [PMID 16055720, 24981860, 26186194, 28514442, 33961781, 34079125]; POLR3A (BioGRID/HPRD) [PMID 16055720, 24981860, 34079125]; POLR3B (BioGRID) [PMID 24981860, 34079125]; POLR3D (BioGRID) [PMID 24981860].
POLR2C interacts with POLR3E (BioGRID) [PMID 24981860]; POLR3G (BioGRID) [PMID 22939629]; POLR3H (BioGRID) [PMID 24981860]; PPP1CC (BioGRID) [PMID 30344098]; PPP2CA (BioGRID) [PMID 35271311]; PPP4R1 (BioGRID) [PMID 22863883]; PRKAA1 (BioGRID) [PMID 34079125]; PRKACB (BioGRID) [PMID 34244791]; PRKN (BioGRID) [PMID 35256949]; PRMT5 (IntAct/DIP/BioGRID) [PMID 18562274]; PRPF8 (HPRD) [PMID 16055720]; PSMA5 (BioGRID) [PMID 34831298]; PSMB9 (BioGRID) [PMID 16957778]; PSMC1 (BioGRID) [PMID 34079125]; PSMC2 (BioGRID) [PMID 34079125]; PSMC4 (BioGRID) [PMID 34079125]; PSMC6 (BioGRID) [PMID 34079125]; RAB5C (BioGRID) [PMID 34079125]; RABGAP1 (BioGRID) [PMID 34079125]; RAD50 (BioGRID) [PMID 34079125]; RAD51 (DIP) [PMID 18562274]; RAPGEF2 (HPRD) [PMID 16055720]; RBM14 (BioGRID) [PMID 35271311]; RBM39 (BioGRID) [PMID 35271311]; RBPJ (BioGRID) [PMID 34079125].
POLR2C interacts with RECQL4 (BioGRID) [PMID 29229926]; RECQL5 (IntAct/DIP/BioGRID) [PMID 18562274, 24981860, 32900933, 34079125]; RHOA (BioGRID) [PMID 31871319]; RHOBTB1 (BioGRID) [PMID 31871319]; RIF1 (IntAct) [PMID 16169070]; RNF20 (BioGRID) [PMID 34079125]; RNGTT (IntAct/BioGRID) [PMID 27432908, 27880917, 29395067, 34079125]; RPAP1 (BioGRID/HPRD) [PMID 15282305, 17643375, 32985767, 34079125, 35271311]; RPAP2 (IntAct/BioGRID/HPRD) [PMID 16055720, 17643375, 24981860, 34079125, 35271311]; RPAP3 (BioGRID/HPRD) [PMID 16055720, 24981860, 34079125]; RPL13 (BioGRID) [PMID 34079125]; RPL15 (BioGRID) [PMID 34079125]; RPL28 (BioGRID) [PMID 34079125]; RPL34 (BioGRID) [PMID 34079125]; RPL7 (BioGRID) [PMID 34079125]; RPRD1A (IntAct/BioGRID) [PMID 24981860]; RPRD1B (IntAct/BioGRID) [PMID 24981860, 26186194, 28514442, 33961781, 34079125]; RPRD2 (BioGRID) [PMID 24981860]; RPS2 (BioGRID) [PMID 34079125]; RPS27 (BioGRID) [PMID 34079125]; RPS3A (HPRD) [PMID 16055720]; RPS9 (BioGRID) [PMID 26344197, 34079125]; RSPH1 (IntAct) [PMID 35914814]; RUVBL2 (BioGRID) [PMID 35271311]; SCAF1 (BioGRID) [PMID 24981860, 34079125].
POLR2C interacts with SCAF11 (BioGRID) [PMID 34079125]; SCAF4 (BioGRID) [PMID 24981860, 34079125]; SCAF8 (BioGRID) [PMID 34079125]; SEM1 (BioGRID) [PMID 35271311]; SETD1A (BioGRID) [PMID 34079125]; SIRT6 (BioGRID) [PMID 34244565]; SLC25A11 (BioGRID) [PMID 34079125]; SMARCC1 (HPRD) [PMID 16055720]; SMARCC2 (IntAct/BioGRID/HPRD) [PMID 16169070]; SMC1A (BioGRID) [PMID 34079125]; SMURF1 (BioGRID) [PMID 34662580]; SNRPA (BioGRID) [PMID 35271311]; SNRPB (BioGRID) [PMID 35271311]; SNRPC (BioGRID) [PMID 35271311]; SNRPF (BioGRID) [PMID 35271311]; SOD1 (BioGRID) [PMID 34079125]; SOX2 (IntAct/BioGRID) [PMID 23667531]; SRC (BioGRID) [PMID 16957778]; SRP9 (BioGRID) [PMID 35271311]; SRRM2 (BioGRID) [PMID 34079125]; SRSF7 (HPRD) [PMID 16055720]; SSRP1 (BioGRID) [PMID 35271311]; STC2 (IntAct/BioGRID/HPRD) [PMID 16169070]; STIP1 (BioGRID) [PMID 34079125]; STUB1 (BioGRID) [PMID 34079125].
POLR2C interacts with SULT1A2 (BioGRID) [PMID 34079125]; SUPT5H (IntAct/DIP/BioGRID) [PMID 18562274, 26344197, 26496610, 35271311]; SUPT6H (IntAct/DIP/BioGRID) [PMID 18562274, 34079125]; TAB2 (BioGRID) [PMID 34079125]; TADA2A (BioGRID) [PMID 20508642]; TAF15 (BioGRID/HPRD) [PMID 9488465]; TASOR (BioGRID) [PMID 34079125]; TBK1 (BioGRID) [PMID 34079125]; TBP (IntAct/DIP) [PMID 27193682, 33707221]; TCEA1 (IntAct/DIP/BioGRID) [PMID 18562274, 27193682]; TCP1 (BioGRID) [PMID 34079125]; TENT5C (BioGRID) [PMID 32963011]; TET3 (IntAct) [PMID 23353889]; THRAP3 (HPRD) [PMID 16055720]; TNIP2 (BioGRID) [PMID 27609421]; TOMM22 (BioGRID) [PMID 34079125]; TOP1 (BioGRID) [PMID 35271311]; TP53 (BioGRID) [PMID 34079125]; TPGS1 (BioGRID) [PMID 34079125]; TRIM33 (BioGRID) [PMID 31753913]; TRIM67 (BioGRID) [PMID 36215168]; TUBAL3 (BioGRID) [PMID 34079125]; UBC (BioGRID) [PMID 16196087, 28190767]; UBE2W (IntAct/BioGRID/HPRD) [PMID 16169070]; URI1 (BioGRID/HPRD) [PMID 16055720, 24981860, 34079125].
POLR2C interacts with UXT (BioGRID) [PMID 24981860]; VPS53 (BioGRID) [PMID 34079125]; VPS54 (BioGRID) [PMID 34079125]; WBP2 (HPRD) [PMID 16055720]; WDR77 (IntAct/DIP/BioGRID) [PMID 18562274]; WNT1 (BioGRID) [PMID 18562274]; WWOX (BioGRID) [PMID 24550385]; WWP1 (BioGRID) [PMID 33961781]; WWP2 (BioGRID) [PMID 25071155, 31048545, 33961781]; XPO1 (BioGRID) [PMID 26673895]; YARS1 (BioGRID) [PMID 34079125]; YBX1 (HPRD) [PMID 16055720]; ZCCHC8 (BioGRID) [PMID 34079125]; ZNF326 (BioGRID) [PMID 22446626]; ZNHIT2 (BioGRID) [PMID 28561026]; ZRANB1 (BioGRID) [PMID 35944360].
POLR2C is affected by magnesium(2+) (IntAct) [PMID 9852112, 14681455, 16769904, 30190596]; zinc(2+) (IntAct) [PMID 9852112, 14681455, 16769904, 30190596].
POLR2C is in a complex with BRCA1 (CORUM) [PMID 9159119, 10725406]; CTDP1 (CORUM) [PMID 15282305]; ERCC2 (CORUM) [PMID 9159119, 9305922]; ERCC3 (CORUM) [PMID 9159119, 9305922]; GTF2B (CORUM) [PMID 9159119, 9305922, 15282305]; GTF2E1 (CORUM) [PMID 9159119, 9305922]; GTF2E2 (CORUM) [PMID 9159119, 9305922]; GTF2F1 (CORUM) [PMID 9159119, 9305922, 15282305]; GTF2F2 (CORUM) [PMID 9159119, 9305922, 15282305]; GTF2H1 (CORUM) [PMID 9159119, 9305922]; GTF2H2 (CORUM) [PMID 9159119, 9305922]; GTF2H3 (CORUM) [PMID 9159119, 9305922]; GTF2H4 (CORUM) [PMID 9159119, 9305922]; MED21 (CORUM) [PMID 9159119]; POLR2A (IntAct/CORUM) [PMID 9159119, 9305922, 9852112, 10725406, 14681455, 15282305 and 2 more]; POLR2B (IntAct/CORUM) [PMID 9159119, 9305922, 9852112, 10725406, 14681455, 15282305 and 2 more]; POLR2D (IntAct/CORUM) [PMID 9159119, 9305922, 9852112, 10725406, 14681455, 15282305 and 2 more]; POLR2E (IntAct/CORUM) [PMID 9159119, 9305922, 9852112, 10725406, 14681455, 15282305 and 2 more]; POLR2F (IntAct/CORUM) [PMID 9159119, 9305922, 9852112, 10725406, 14681455, 15282305 and 2 more]; POLR2G (IntAct/CORUM) [PMID 9159119, 9305922, 9852112, 10725406, 14681455, 15282305 and 2 more]; POLR2H (IntAct/CORUM) [PMID 9159119, 9305922, 9852112, 10725406, 14681455, 15282305 and 2 more]; POLR2I (IntAct/CORUM) [PMID 9159119, 9305922, 9852112, 10725406, 14681455, 15282305 and 2 more]; POLR2J (IntAct/CORUM) [PMID 9159119, 9305922, 9852112, 10725406, 14681455, 15282305 and 2 more]; POLR2K (IntAct/CORUM) [PMID 9159119, 9305922, 9852112, 10725406, 14681455, 15282305 and 2 more]; POLR2L (IntAct/CORUM) [PMID 9159119, 9305922, 9852112, 10725406, 14681455, 15282305 and 2 more].
POLR2C is in a complex with POLR2M (IntAct) [PMID 14681455, 16769904, 30190596]; RPAP1 (CORUM) [PMID 15282305]; TBP (CORUM) [PMID 9159119, 9305922].